Organism: Nakaseomyces glabratus CBS 138
Source: Candida Genome Database phenotype annotations

Genes whose perturbation gives this phenotype (12):
- ALG5 (dolichyl-phosphate beta-glucosyltransferase): null, haploid, classical genetics, mild growth defects in the presence of calcineurin inhibitors PMID:38171022
- ALG6 (dolichyl-P-Glc:Man(9)GlcNAc(2)-PP-dolichol alpha-1,3-glucosyltransferase): null, haploid, classical genetics, mild growth defects in the presence of calcineurin inhibitors PMID:38171022
- ALG8 (dolichyl-P-Glc:Glc1Man(9)GlcNAc(2)-PP-dolichol alpha-1,3-glucosyltransferase): null, haploid, classical genetics, mild growth defects in the presence of calcineurin inhibitors PMID:38171022
- APL2 (Apl2p): null, haploid, classical genetics, unable to grow in the presence of calcineurin inhibitors PMID:38171022
- APS1 (Aps1p): null, haploid, classical genetics, unable to grow in the presence of calcineurin inhibitors PMID:38171022
- ARF1: null, haploid, classical genetics, unable to grow in the presence of calcineurin inhibitors PMID:38171022
- DCW1 (putative mannan endo-1,6-alpha-mannosidase): null, haploid, classical genetics PMID:38171022
- ERG6 (sterol 24-C-methyltransferase): null, haploid, classical genetics PMID:36047961
- FKS1 (1,3-beta-D-glucan synthase): null, haploid, classical genetics, unable to grow in the presence of calcineurin inhibitors PMID:38171022
- LAS21 (mannose-ethanolamine phosphotransferase LAS21): null, haploid, classical genetics PMID:38171022
- VPS15 (ubiquitin-binding serine/threonine protein kinase VPS15): null, haploid, classical genetics PMID:25223215
- YPS7 (putative aspartic endopeptidase): null, haploid, classical genetics, unable to grow in the presence of calcineurin inhibitor PMID:38171022

Phenotype: resistance to chemicals: decreased (tacrolimus)
Parent terms: is a resistance to chemicals: decreased
